Structure: thyroid gland follicle
Species: Mus musculus
Database: Alliance of Genome Resources curated wild-type expression
Identifier: EMAPA:36504
Parent terms: part of thyroid gland
Child terms with annotated genes: thyroid gland left lobe colloid-filled follicles (1); thyroid gland right lobe colloid-filled follicles (1)
Aspect: anatomical structure

Genes expressed here (6):
- Iws1 (IWS1, SUPT6 interacting protein): (TS28, immunohistochemistry) PMID:30208029
- Cdh4 (cadherin 4): (TS28, immunohistochemistry) PMID:12865344
- Nkx2-1 (NK2 homeobox 1): (TS26, immunohistochemistry) PMID:19389367; (TS28, immunohistochemistry) PMID:12865344
- Hes1 (hes family bHLH transcription factor 1): (TS28, immunohistochemistry) PMID:21364918
- Tg (thyroglobulin): (TS26, immunohistochemistry) PMID:19389367
- Cd2ap (CD2-associated protein): (TS28, immunohistochemistry) PMID:18177421
